GOBP_NEURON_RECOGNITION
Homo sapiens, MSigDB 2026.2.Hs, GO biological process

neuron recognition

Exact source: GO:0008038

Members (42):
AMIGO1, APP, ARHGAP35, BSG, CASP3, CDK5R1, CNTN2, CNTN4, CNTN6, CNTNAP2, CRTAC1, DSCAM, DSCAML1, EFNA5, EMB, EPHA3, EPHA4, EPHA5, EPHB2, EPHB3, GAP43, IGLON5, IGSF9, MEGF8, MYPN,
NEXN, NPTN, NRCAM, NTM, OPCML, PALLD, PCDH12, PLXND1, ROBO1, ROBO2, ROBO3, ROBO4, RTN4, SEMA5A, TNFRSF21, TNN, YWHAZ
